# BL5507 (HDAC7)

Organism: Homo sapiens
Source: Harmonizome dataset NURSA Protein Complexes
Set type: protein complex
Association: protein-protein complex associations by identification of protein in complex recovered using IP-MS
Measurement: protein complex by immuno-precipitation followed by mass spectrometry

Genes (124):
- YWHAB (tyrosine 3-monooxygenase/tryptophan 5-monooxygenase activation protein beta)
- TTN (titin)
- ELOC (elongin C)
- HSPA1L (heat shock protein family A (Hsp70) member 1 like)
- DPY30 (dpy-30 histone methyltransferase complex regulatory subunit)
- H2AZ2 (H2A.Z variant histone 2)
- HSPA1A (heat shock protein family A (Hsp70) member 1A)
- AGAP9 (ArfGAP with GTPase domain, ankyrin repeat and PH domain 9)
- PCMTD1 (protein-L-isoaspartate (D-aspartate) O-methyltransferase domain containing 1)
- CRBN (cereblon)
- EEF1A2 (eukaryotic translation elongation factor 1 alpha 2)
- TUBB7P (tubulin beta 7 pseudogene)
- PTPRB (protein tyrosine phosphatase receptor type B)
- UBA52 (ubiquitin A-52 residue ribosomal protein fusion product 1)
- CCT6A (chaperonin containing TCP1 subunit 6A)
- BRINP2 (BMP/retinoic acid inducible neural specific 2)
- DDB1 (damage specific DNA binding protein 1)
- YWHAE (tyrosine 3-monooxygenase/tryptophan 5-monooxygenase activation protein epsilon)
- ACTB (actin beta)
- ARFGEF2 (ARF guanine nucleotide exchange factor 2)
- ACTG2 (actin gamma 2, smooth muscle)
- DBT (dihydrolipoamide branched chain transacylase E2)
- TBL1XR1 (TBL1X/Y related 1)
- TUBA3E (tubulin alpha 3e)
- JUP (junction plakoglobin)
- TUBB4B (tubulin beta 4B class IVb)
- TXN (thioredoxin)
- PCBP2 (poly(rC) binding protein 2)
- DDX3X (DEAD-box helicase 3 X-linked)
- HSPA5 (heat shock protein family A (Hsp70) member 5)
- CDC42BPA (CDC42 binding protein kinase alpha)
- OGDH (oxoglutarate dehydrogenase)
- TBC1D5 (TBC1 domain family member 5)
- DERA (deoxyribose-phosphate aldolase)
- KARS1 (lysyl-tRNA synthetase 1)
- ARRB1 (arrestin beta 1)
- TUBB3 (tubulin beta 3 class III)
- CYP2E1 (cytochrome P450 family 2 subfamily E member 1)
- STX2 (syntaxin 2)
- PLIN3 (perilipin 3)
- HIP1R (huntingtin interacting protein 1 related)
- DSG1 (desmoglein 1)
- FLNA (filamin A)
- NUCB1 (nucleobindin 1)
- TUBB (tubulin beta class I)
- CFAP161 (cilia and flagella associated protein 161)
- SMN1 (survival of motor neuron 1, telomeric)
- ARFGEF1 (ARF guanine nucleotide exchange factor 1)
- GEMIN4 (gem nuclear organelle associated protein 4)
- EPRS1 (glutamyl-prolyl-tRNA synthetase 1)
- IARS1 (isoleucyl-tRNA synthetase 1)
- FN1 (fibronectin 1)
- CCT5 (chaperonin containing TCP1 subunit 5)
- AHNAK (AHNAK nucleoprotein)
- YWHAG (tyrosine 3-monooxygenase/tryptophan 5-monooxygenase activation protein gamma)
- GYS1 (glycogen synthase 1)
- DLST (dihydrolipoamide S-succinyltransferase)
- STRIP2 (striatin interacting protein 2)
- HSP90AA1 (heat shock protein 90 alpha family class A member 1)
- HSPA8 (heat shock protein family A (Hsp70) member 8)
- HNRNPK (heterogeneous nuclear ribonucleoprotein K)
- EEF1A1 (eukaryotic translation elongation factor 1 alpha 1)
- MARS1 (methionyl-tRNA synthetase 1)
- EIF4A3 (eukaryotic translation initiation factor 4A3)
- DCD (dermcidin)
- ALDH16A1 (aldehyde dehydrogenase 16 family member A1)
- DDX20 (DEAD-box helicase 20)
- BEND3 (BEN domain containing 3)
- PDHX (pyruvate dehydrogenase complex component X)
- CCT8 (chaperonin containing TCP1 subunit 8)
- PLOD1 (procollagen-lysine,2-oxoglutarate 5-dioxygenase 1)
- CLASP2 (cytoplasmic linker associated protein 2)
- YWHAQ (tyrosine 3-monooxygenase/tryptophan 5-monooxygenase activation protein theta)
- TRIM21 (tripartite motif containing 21)
- QARS
- CCT3 (chaperonin containing TCP1 subunit 3)
- GEMIN5 (gem nuclear organelle associated protein 5)
- HRNR (hornerin)
- SCLT1 (sodium channel and clathrin linker 1)
- LDB2 (LIM domain binding 2)
- DDX17 (DEAD-box helicase 17)
- HSPA1B (heat shock protein family A (Hsp70) member 1B)
- GAPVD1 (GTPase activating protein and VPS9 domains 1)
- CNOT1 (CCR4-NOT transcription complex subunit 1)
- DIAPH3 (diaphanous related formin 3)
- CTNNAL1 (catenin alpha like 1)
- SRRM2 (serine/arginine repetitive matrix 2)
- DLAT (dihydrolipoamide S-acetyltransferase)
- HNRNPU (heterogeneous nuclear ribonucleoprotein U)
- NCOR1 (nuclear receptor corepressor 1)
- OXSR1 (oxidative stress responsive kinase 1)
- YWHAH (tyrosine 3-monooxygenase/tryptophan 5-monooxygenase activation protein eta)
- DNM1L (dynamin 1L)
- CUL2 (cullin 2)
- MTHFS (methenyltetrahydrofolate synthetase)
- CELSR1 (cadherin EGF LAG seven-pass G-type receptor 1)
- EIF4G1 (eukaryotic translation initiation factor 4 gamma 1)
- PEG3 (paternally expressed 3)
- CNOT2 (CCR4-NOT transcription complex subunit 2)
- DSP (desmoplakin)
- HDAC7 (histone deacetylase 7)
- RAB37 (RAB37, member RAS oncogene family)
- B3GLCT (beta 3-glucosyltransferase)
- ABRAXAS2 (abraxas 2, BRISC complex subunit)
- TUBA1C (tubulin alpha 1c)
- TUBB6 (tubulin beta 6 class V)
- HSPA2 (heat shock protein family A (Hsp70) member 2)
- GCN1 (GCN1 activator of EIF2AK4)
- C4B (complement C4B (Chido/Rodgers blood group))
- HSP90AB1 (heat shock protein 90 alpha family class B member 1)
- SQSTM1 (sequestosome 1)
- ELOB (elongin B)
- TUBA1B (tubulin alpha 1b)
- YWHAZ (tyrosine 3-monooxygenase/tryptophan 5-monooxygenase activation protein zeta)
- HSPB1 (heat shock protein family B (small) member 1)
- TUBB2A (tubulin beta 2A class IIa)
- H2BC13 (H2B clustered histone 13)
- CEP135 (centrosomal protein 135)
- TRA2A (transformer 2 alpha homolog)
- HSPA6 (heat shock protein family A (Hsp70) member 6)
- ACTG1 (actin gamma 1)
- CCT2 (chaperonin containing TCP1 subunit 2)
- LMNA (lamin A/C)
- VIM (vimentin)
